Disease: brachydactyly-syndactyly syndrome
Species: Homo sapiens
Database: Alliance of Genome Resources disease annotations
Description: A syndrome that is characterized by brachydactyly and syndactyly, has material basis in heterozygous mutation in the HOXD13 gene on chromosome 2q31.
Identifier: DOID:0050689
Synonyms: BDSD
Parent terms: is a brachydactyly; is a autosomal dominant disease; is a syndactyly; is a syndrome
Evidence codes: IAGP association of genotype and phenotype

Associated genes (1):
- HOXD13 (homeobox D13): implicated, IAGP
